# RNA Polymerase II Transcription Pre-Initiation And Promoter Opening

Organism: Homo sapiens
Source: Harmonizome dataset Reactome Pathways 2024
Set type: pathway
Association: protein-pathway associations from curated pathways
Measurement: association by literature curation

Genes (47):
- GTF2A2 (general transcription factor IIA subunit 2)
- ERCC3 (ERCC excision repair 3, TFIIH core complex helicase subunit)
- GTF2H2 (general transcription factor IIH subunit 2)
- GTF2F2 (general transcription factor IIF subunit 2)
- TAF12 (TATA-box binding protein associated factor 12)
- TAF4B (TATA-box binding protein associated factor 4b)
- TAF13 (TATA-box binding protein associated factor 13)
- GTF2B (general transcription factor IIB)
- TAF7 (TATA-box binding protein associated factor 7)
- TAF2 (TATA-box binding protein associated factor 2)
- POLR2A (RNA polymerase II subunit A)
- TAF10 (TATA-box binding protein associated factor 10)
- GTF2H5 (general transcription factor IIH subunit 5)
- POLR2G (RNA polymerase II subunit G)
- POLR2F (RNA polymerase II, I and III subunit F)
- POLR2J (RNA polymerase II subunit J)
- POLR2H (RNA polymerase II, I and III subunit H)
- GTF2F1 (general transcription factor IIF subunit 1)
- TAF6 (TATA-box binding protein associated factor 6)
- CCNH (cyclin H)
- GTF2E1 (general transcription factor IIE subunit 1)
- ERCC2 (ERCC excision repair 2, TFIIH core complex helicase subunit)
- MNAT1 (MNAT1 component of CDK activating kinase)
- POLR2K (RNA polymerase II, I and III subunit K)
- POLR2L (RNA polymerase II, I and III subunit L)
- POLR2D (RNA polymerase II subunit D)
- TAF1 (TATA-box binding protein associated factor 1)
- POLR2I (RNA polymerase II subunit I)
- GTF2H3 (general transcription factor IIH subunit 3)
- GTF2A1 (general transcription factor IIA subunit 1)
- TAF5 (TATA-box binding protein associated factor 5)
- GTF2E2 (general transcription factor IIE subunit 2)
- TAF9 (TATA-box binding protein associated factor 9)
- TAF4 (TATA-box binding protein associated factor 4)
- TAF7L (TATA-box binding protein associated factor 7 like)
- POLR2C (RNA polymerase II subunit C)
- TBP (TATA-box binding protein)
- TAF1L (TATA-box binding protein associated factor 1 like)
- POLR2E (RNA polymerase II, I and III subunit E)
- GTF2H4 (general transcription factor IIH subunit 4)
- GTF2H1 (general transcription factor IIH subunit 1)
- TAF3 (TATA-box binding protein associated factor 3)
- TAF15 (TATA-box binding protein associated factor 15)
- TAF9B (TATA-box binding protein associated factor 9b)
- TAF11 (TATA-box binding protein associated factor 11)
- POLR2B (RNA polymerase II subunit B)
- CDK7 (cyclin dependent kinase 7)

Link: https://reactome.org/PathwayBrowser/#/R-HSA-73779
